Gene set: Phosphoaminophosphonic Acid-Adenylate Ester
Species: Homo sapiens
Database: Harmonizome dataset DrugBank Drug Targets
Link: http://www.drugbank.ca/drugs/DB04395
Set type: drug
Association: protein-drug associations by manual literature curation
Measurement: association by literature curation

Genes (26):
- IGF1R (insulin like growth factor 1 receptor)
- MAPK10 (mitogen-activated protein kinase 10)
- GSS (glutathione synthetase)
- RAD51 (RAD51 recombinase)
- PIM1 (Pim-1 proto-oncogene, serine/threonine kinase)
- KIF2C (kinesin family member 2C)
- LCK (LCK proto-oncogene, Src family tyrosine kinase)
- EPHB2 (EPH receptor B2)
- ITPKA (inositol-trisphosphate 3-kinase A)
- VCP (valosin containing protein)
- CSNK2A1 (casein kinase 2 alpha 1)
- MAPK12 (mitogen-activated protein kinase 12)
- GSK3B (glycogen synthase kinase 3 beta)
- ACTA1 (actin alpha 1, skeletal muscle)
- DTYMK (deoxythymidylate kinase)
- TRPM7 (transient receptor potential cation channel subfamily M member 7)
- KIF1A (kinesin family member 1A)
- TOP2B (DNA topoisomerase II beta)
- CCT3 (chaperonin containing TCP1 subunit 3)
- EPHA2 (EPH receptor A2)
- CFTR (CF transmembrane conductance regulator)
- GALK1 (galactokinase 1)
- SRPK2 (SRSF protein kinase 2)
- HK1 (hexokinase 1)
- DAPK1 (death associated protein kinase 1)
- PFKFB4 (6-phosphofructo-2-kinase/fructose-2,6-biphosphatase 4)
